PMC6461666-41598 2019 42445 MOESM2 ESM.xlsx-DYRK1A AbN IgG Rep2-Gene Symbol DYRK1A
Homo sapiens, Enrichr library Rummagene kinases

Study: PMC6461666
Set type: gene sets mined from supplementary tables of open-access papers
Resource: https://rummagene.com/

Genes (379):
AAAS, ACTB, ACTC1, ACTL6A, ADD1, ADD3, AGO2, AGO3, ALB, ALYREF, AMOTL2, ARID1A, ASAP2, ATAD3A, ATAD3B, ATAD3C, ATXN2, ATXN2L, BANP, BCAS2, BCLAF1, C1QBP, CAPRIN1, CASC3, CBFA2T2,
CBLL1, CBLL2, CDK11A, CDK11B, CENPF, CHD2, CHTOP, CLINT1, CLTC, CPSF1, CPSF2, CPSF3, CPSF4, DCAF7, DDX1, DDX17, DDX18, DDX21, DDX24, DDX3X, DDX5, DDX50, DDX6, DHX15, DHX30,
DHX36, DHX9, DIDO1, DNAJA3, DPF2, DPYSL3, DSP, DYNLL1, DYRK1A, ECHS1, EEF1A1, EEF1A1P5, EEF1D, EIF4A1, EIF4A3, EIF4B, EIF4G1, EIF4H, ELAVL1, ELL, ENAH, ERH, EWSR1, EYA3, FAM117B,
FAM120A, FBL, FIP1L1, FMR1, FRYL, FUS, FXR1, FXR2, G3BP1, G3BP2, GAPVD1, GLCCI1, GLYR1, GRSF1, H1-1, H1-2, H1-4, H1-5, H2AC12, H2AC4, H2AC8, H2AZ1, H2BC13, H3-3A, H3-5,
H3C13, H3C14, H3C15, HERC2, HJURP, HMG20A, HNRNPA0, HNRNPA1, HNRNPA1L2, HNRNPA1L3, HNRNPA2B1, HNRNPA3, HNRNPAB, HNRNPC, HNRNPCL1, HNRNPCL2, HNRNPCL4, HNRNPD, HNRNPDL, HNRNPF, HNRNPH1, HNRNPH2, HNRNPK, HNRNPL, HNRNPM,
HNRNPR, HNRNPU, HNRNPUL1, HNRNPUL2, HP1BP3, HRNR, HSPA1A, HSPA5, HSPA8, HSPA9, ICE1, ICE2, IGF2BP1, IGF2BP3, IKBIP, ILF2, ILF3, KCTD3, KHDRBS1, KIF23, KIF2A, KIF5B, KLC1, KLF5, KPNA3,
KPNA4, LARP1, LMO7, LRCH3, LSM12, MAGOHB, MAP7D1, MATR3, MCRIP2, MEIS1, MOV10, MRM3, MRPL15, MYCBP2, MYH9, NCBP1, NCKIPSD, NCOA5, NGDN, NKTR, NPM1, NUCLEOLIN, NUFIP2, NUMA1, NUP35,
OFD1, OGFOD1, PABPC1, PABPC3, PABPC4, PAIP1, PALLD, PARP1, PARP2, PBRM1, PBX1, PBX2, PCBP2, PCM1, PCNP, PEG10, PGAM5, PHF14, PLEC, PM20D2, PNN, PPHLN1, PRDX1, PRDX5, PRPF19,
PRPF8, PRRC2A, PRRC2C, PTBP1, RACGAP1, RAI1, RALY, RBM14, RBM14-RBM4, RBM27, RBM28, RBM4, RBM6, RBMS1, RBMS2, RBMX, REPIN1, RNF169, RPA2, RPL10A, RPL11, RPL12, RPL13, RPL13A, RPL14,
RPL15, RPL17, RPL18, RPL18A, RPL19, RPL21, RPL22, RPL23A, RPL24, RPL26, RPL26L1, RPL27, RPL27A, RPL28, RPL29, RPL3, RPL30, RPL31, RPL32, RPL34, RPL35A, RPL36, RPL37A, RPL37AP8, RPL4,
RPL5, RPL6, RPL7, RPL7A, RPL8, RPLP0, RPLP0P6, RPLP1, RPLP2, RPS11, RPS12, RPS13, RPS14, RPS15, RPS15A, RPS16, RPS17, RPS18, RPS2, RPS20, RPS24, RPS25, RPS26, RPS26P11, RPS27A,
RPS29, RPS3, RPS3A, RPS4X, RPS6, RPS7, RPS8, RPS9, RRBP1, RRP12, RRS1, RSL1D1, RTCB, RTRAF, SAFB, SAFB2, SEC13, SEC16A, SEC24C, SERBP1, SF1, SF3A1, SF3B1, SF3B2, SF3B4,
SF3B5, SHKBP1, SKP1, SLC25A5, SLTM, SMARCA2, SMARCA4, SMARCB1, SMARCC1, SMARCC2, SMARCD1, SMARCE1, SNRNP200, SNRPB, SNRPD1, SNRPE, SNX24, SPATS2L, SPEN, SRGAP1, SRSF10, SRSF3, SRSF7, SSB, STAU1,
STAU2, STK3, STK4, STRBP, SYF2, SYNCRIP, TAF15, TARDBP, TDRD3, TFG, THRAP3, TJP1, TJP2, TMPO, TNRC6B, TOP2A, TOP3B, TRA2A, TRA2B, TRAF4, TRAF7, TRIM21, TROAP, TSLIG3A, TSPYL1,
TSPYL6, TUBA1C, TUBA3C, TUBA3D, TUBB, TUBB4B, UBAP2, UNK, UPF1, USP7, VASP, VIM, VIRMA, WDR33, WTAP, XPNPEP3, XRCC5, XRCC6, XRN2, YBX1, YBX3, YTHDC2, YWHAQ, YWHAZ, ZBTB1,
ZC3H13, ZC3H4, ZFR, ZNF638
